NVP-CLR457
Homo sapiens, Probes & Drugs

Targets (4):
- PIK3CA (phosphatidylinositol-4,5-bisphosphate 3-kinase catalytic subunit alpha): inhibitor; biochemical pActivity 7.92
- PIK3CB (phosphatidylinositol-4,5-bisphosphate 3-kinase catalytic subunit beta): inhibitor; biochemical pActivity 8.08
- PIK3CD (phosphatidylinositol-4,5-bisphosphate 3-kinase catalytic subunit delta): inhibitor; biochemical pActivity 6.64
- PIK3CG (phosphatidylinositol-4,5-bisphosphate 3-kinase catalytic subunit gamma): inhibitor; biochemical pActivity 8.08
